visceral heterotaxy 11
Rattus norvegicus, Alliance of Genome Resources disease annotations

A visceral heterotaxy that is characterized by a failure to generate normal left-right visceral asymmetry during embryogenesis, which can result in heterotaxy syndrome or situs inversus totalis and that has material basis in homozygous or compound heterozygous mutation in the CFAP45 gene on chromosome 1q23.

Identifier: DOID:0051025
Synonyms: autosomal visceral heterotaxy 11 with male infertility; HTX11; Visceral Heterotaxy 11, Autosomal
Parent terms: is a autosomal recessive disease; is a male infertility; is a Visceroatrial Heterotaxy, Autosomal Recessive
Evidence codes: IEA electronic annotation

Associated genes (1):
- Cfap45 (cilia and flagella associated protein 45): implicated via orthology, IEA based on CFAP45 (Hsa)
